GO term: syncytial embryo cellularization
Species: Drosophila melanogaster
Database: Gene Ontology annotations
Description: The separation of a syncytial embryo into individual cells.
Identifier: GO:0110069
Parent terms: is a cellularization; is a cell division; part of embryo development
Aspect: biological process
Evidence codes: IEP expression pattern; IGI genetic interaction; IMP mutant phenotype

Genes annotated directly (9):
- bnk (bottleneck): involved in, IMP PMID:31253650
- Capr (Caprin): acts upstream of positive effect, IMP PMID:21068064
- Graf (GTPase regulator associated with FAK): involved in, IMP PMID:33835025
- slam (slow as molasses): involved in, IMP PMID:27226317
- sqh (spaghetti squash): involved in, IEP PMID:27226317
- dunk (disrupted underground network): involved in, IMP PMID:27226317
- Fmr1 (Fragile X messenger ribonucleoprotein 1): acts upstream of positive effect, IGI with Capr PMID:21068064
- cher (cheerio): involved in, IMP PMID:31253650
- Fim (Fimbrin): involved in, IMP PMID:31253650
